Organism: Homo sapiens
Source: Probes & Drugs

Targets (11):
- APLP1 (amyloid beta precursor like protein 1): cofactor
- APLP2 (amyloid beta precursor like protein 2): cofactor
- APP (amyloid beta precursor protein): cofactor
- ASPA (aspartoacylase): cofactor
- DAND5 (DAN domain BMP antagonist family member 5): cofactor
- ESR1 (estrogen receptor 1): cofactor
- GSK3B (glycogen synthase kinase 3 beta): biochemical pActivity 4.82
- HDAC1 (histone deacetylase 1): cofactor
- HDAC4 (histone deacetylase 4): cofactor
- HDAC8 (histone deacetylase 8): cofactor
- TP73 (tumor protein p73): cofactor

Compound: Zinc
